GO term: phosphatidylcholine-sterol O-acyltransferase activator activity
Species: Canis lupus familiaris
Database: Gene Ontology annotations
Description: Binds to and increases the activity of phosphatidylcholine-sterol O-acyltransferase.
Identifier: GO:0060228
Parent terms: is a enzyme activator activity
Aspect: molecular function
Evidence codes: IBA biological aspect of ancestor; IEA electronic annotation

Genes annotated directly (5):
- APOA1 (apolipoprotein A1): enables, IBA; IEA
- APOA5 (apolipoprotein A5): enables, IBA; IEA
- APOE (apolipoprotein E): enables, IEA
- APOA2 (apolipoprotein A2): enables, IEA
- APOA4 (apolipoprotein A4): enables, IBA; IEA
